Organism: Homo sapiens
Source: Harmonizome dataset GO Biological Process Annotations 2023
Set type: biological process
Association: gene-biological process associations from curated gene annotations
Measurement: association by literature curation

Genes (7):
- FGF10 (fibroblast growth factor 10)
- SGK1 (serum/glucocorticoid regulated kinase 1)
- OPRK1 (opioid receptor kappa 1)
- EPB41 (erythrocyte membrane protein band 4.1)
- TYMP (thymidine phosphorylase)
- NEUROD1 (neuronal differentiation 1)
- KCNQ1 (potassium voltage-gated channel subfamily Q member 1)

Gene set: regulation of digestive system process
Any process that modulates the frequency, rate or extent of a digestive system process, a physical, chemical, or biochemical process carried out by living organisms to break down ingested nutrients into components that may be easily absorbed and directed into metabolism. (Gene Ontology, GO_0044058)
Link: http://amigo.geneontology.org/amigo/term/GO_0044058
